# molybdate ion transmembrane transporter activity

Organism: Gallus gallus
Source: Gene Ontology annotations
Aspect: molecular function
Evidence codes: IEA electronic annotation

Enables the transfer of molybdate (MoO4 2-) ions from one side of a membrane to the other. Molybdate is the bivalent anion derived from molybdic acid.

Genes annotated directly (1):
- MFSD5 (major facilitator superfamily domain containing 5): enables, IEA

Identifier: GO:0015098
Synonyms: molybdate transporter activity
Parent terms: is a transmembrane transporter activity
